Organism: Homo sapiens
Source: DisGeNET, all sources
Class: Disease or Syndrome

Score 0.3 or more (7):
CPLANE1, KIAA0753, PDE6D, TCTN3, TMEM216, FAM149B1, KIF7

Score below 0.1, mostly text-mined (4):
INTU, TMEM231, TCTN1, CEP290

Disease: OROFACIODIGITAL SYNDROME VI
UMLS: C2745997
